Organism: Homo sapiens
Source: Human Phenotype Ontology gene annotations

Genes with this phenotype in their diseases (49):
- SRP19 (signal recognition particle 19): Autosomal dominant severe congenital neutropenia (ORPHA:486, frequent)
- WDR1 (WD repeat domain 1): periodic fever, immunodeficiency, and thrombocytopenia syndrome (OMIM:150550, 4/6)
- NCF4 (neutrophil cytosolic factor 4): granulomatous disease, chronic, autosomal recessive, cytochrome b-positive, type 3 (OMIM:613960, 1/1)
- ELANE (elastase, neutrophil expressed): Autosomal dominant severe congenital neutropenia (ORPHA:486, frequent)
- DCLRE1C (DNA cross-link repair 1C): T-B-NK+ severe combined immunodeficiency due to DCLRE1C deficiency (ORPHA:275, occasional)
- IL12A (interleukin 12A): Behçet disease (ORPHA:117, very frequent)
- STAT4 (signal transducer and activator of transcription 4): Behçet disease (ORPHA:117, very frequent)
- IL12A-AS1 (IL12A antisense RNA 1): Behçet disease (ORPHA:117, very frequent)
- CASP10 (caspase 10): Autoimmune lymphoproliferative syndrome (ORPHA:3261, very rare)
- CARMIL2 (capping protein regulator and myosin 1 linker 2): severe combined immunodeficiency due to CARMIL2 deficiency (OMIM:618131, 3/4)
- TICAM1 (TIR domain containing adaptor molecule 1): encephalopathy, acute, infection-induced (herpes-specific), susceptibility to, 6 (OMIM:614850, 3/5)
- HYOU1 (hypoxia up-regulated 1): granulocytopenia with immunoglobulin abnormality (OMIM:233600, 1/1)
- RIN2 (Ras and Rab interactor 2): RIN2 syndrome (OMIM:613075, 1/3)
- IL6 (interleukin 6): inflammatory bowel disease 1 (OMIM:266600)
- SEC61A1 (SEC61 translocon subunit alpha 1): severe congenital neutropenia 11 (OMIM:620674, 1/1)
- STK4 (serine/threonine kinase 4): combined immunodeficiency due to STK4 deficiency (OMIM:614868, 1/4)
- NLRP3 (NLR family pyrin domain containing 3): Muckle-Wells syndrome (ORPHA:575, occasional); Muckle-Wells syndrome (OMIM:191900)
- CEBPE (CCAAT enhancer binding protein epsilon): immunodeficiency 108 (OMIM:260570, 3/3)
- HLA-B (major histocompatibility complex, class I, B): Reactive arthritis (ORPHA:29207, very frequent); Behçet disease (ORPHA:117, very frequent)
- MVK (mevalonate kinase): Hyperimmunoglobulinemia D with periodic fever (ORPHA:343, frequent)
- RNU2-2 (RNA, U2 small nuclear 2): developmental and epileptic encephalopathy 119 (OMIM:621304, 1/1)
- IFNGR1 (interferon gamma receptor 1): Behçet disease (ORPHA:117, very frequent)
- TLR8 (toll like receptor 8): immunodeficiency 98 with autoinflammation, X-linked (OMIM:301078, 1/6)
- HLA-DQB1 (major histocompatibility complex, class II, DQ beta 1): celiac disease (OMIM:212750)
- ORAI1 (ORAI calcium release-activated calcium modulator 1): combined immunodeficiency due to ORAI1 deficiency (OMIM:612782)
- UBAC2 (UBA domain containing 2): Behçet disease (ORPHA:117, very frequent)
- IKZF2 (IKAROS family zinc finger 2): immunodysregulation with variable immunodeficiency and autoimmunity (OMIM:621233, 2/2)
- RNF125 (ring finger protein 125): Tenorio syndrome (OMIM:616260, 1/6)
- NLRP12 (NLR family pyrin domain containing 12): familial cold autoinflammatory syndrome 2 (OMIM:611762)
- IL17RC (interleukin 17 receptor C): candidiasis, familial, 9 (OMIM:616445, 1/3)
- IL10 (interleukin 10): Behçet disease (ORPHA:117, very frequent)
- FASLG (Fas ligand): Autoimmune lymphoproliferative syndrome (ORPHA:3261, very rare)
- KLRC4 (killer cell lectin like receptor C4): Behçet disease (ORPHA:117, very frequent)
- PRKDC (protein kinase, DNA-activated, catalytic subunit): severe combined immunodeficiency due to DNA-PKcs deficiency (OMIM:615966)
- C4A (complement C4A (Chido/Rodgers blood group)): Behçet disease (ORPHA:117, very frequent)
- MEFV (MEFV innate immunity regulator, pyrin): Behçet disease (ORPHA:117, very frequent)
- ERAP1 (endoplasmic reticulum aminopeptidase 1): Behçet disease (ORPHA:117, very frequent)
- RORC (RAR related orphan receptor C): autosomal recessive mendelian susceptibility to mycobacterial diseases due to complete RORgamma receptor deficiency (OMIM:616622, 1/7)
- NOD2 (nucleotide binding oligomerization domain containing 2): inflammatory bowel disease 1 (OMIM:266600)
- HLA-DQA1 (major histocompatibility complex, class II, DQ alpha 1): celiac disease (OMIM:212750)
- TOP2B (DNA topoisomerase II beta): B-cell immunodeficiency, distal limb anomalies, and urogenital malformations (OMIM:609296, 1/1)
- CCR1 (C-C motif chemokine receptor 1): Behçet disease (ORPHA:117, very frequent)
- FAS (Fas cell surface death receptor): Autoimmune lymphoproliferative syndrome (ORPHA:3261, very rare); Behçet disease (ORPHA:117, very frequent)
- MALT1 (MALT1 paracaspase): combined immunodeficiency due to MALT1 deficiency (OMIM:615468, 2/2)
- IL23R (interleukin 23 receptor): Behçet disease (ORPHA:117, very frequent)
- GFI1 (growth factor independent 1 transcriptional repressor): Autosomal dominant severe congenital neutropenia (ORPHA:486, frequent)
- TLR4 (toll like receptor 4): Behçet disease (ORPHA:117, very frequent)
- CLPB (ClpB family mitochondrial disaggregase): Autosomal dominant severe congenital neutropenia (ORPHA:486, frequent)
- TCIRG1 (T cell immune regulator 1, ATPase H+ transporting V0 subunit a3): Autosomal dominant severe congenital neutropenia (ORPHA:486, frequent)

Phenotype: Recurrent aphthous stomatitis
Recurrent episodes of ulceration of the oral mucosa, typically presenting as painful, sharply circumscribed fibrin-covered mucosal defects with a hyperemic border.
Identifier: HP:0011107
Synonyms: Recurrent canker sores; Recurrent oral aphthae
Parent terms: is a Erosion of oral mucosa; is a Recurrent stomatitis
